# abnormality of the urethra

Organism: Homo sapiens
Source: Harmonizome dataset GWASdb SNP-Phenotype Associations
Set type: phenotype
Association: gene-phenotype associations by manual GWAS curation
Measurement: genetic association by data aggregation from genome-wide association and other genetic association studies

An abnormality of the urethra, i.e., of the tube which connects the urinary bladder to the outside of the body. (Human Phenotype Ontology, HP_0000795)

Genes (366):
HLA-DRA, IL23R, STAT4, TSBP1, LPP, ATG16L1, NOTCH4, TNXB, BLTP1, OTUD3, DGKK, ATXN2, ITGAM, HLA-DPA1, ERBB3, BAG6, TAP2, MCCD1, CARINH, HLA-F-AS1, EHMT2, CLEC16A, HLA-DMB, C2, NAA25,
CD58, NKX2-3, ETS1, CTSH, HLA-DQA2, HLA-DQB2, IL13, HLA-DRB4, EVI5, TAGAP, ZGPAT, CFB, TNFRSF1A, TRAF1, TNFSF14, AHI1, TNPO3, LACC1, BTNL2, PUS10, TNIP1, HLA-DQA1, TNFAIP3, GSDMB, CEP43,
MST1, MMEL1, BACH2, GLIS3, ANKRD55, CD86, SIRPG, IL2RA, HLA-DMA, CCR6, CD69, IFIH1, PRKD2, CYP24A1, METTL1, CDSN, PSORS1C1, POU5F1, CTLA4, STAT3, CBLB, SP140, PTPN2, TNFSF15, TCF19,
KIF1B, SLC30A7, BANK1, RNF5, BRD2, NCOA5, SPRED2, PPT2, CDKAL1, ZMIZ1, STAT2, LOC100506459, ITLN1, JAZF1, AGAP2, INAVA, ATXN2L, HORMAD2, SBNO2, DHX16, ICOSLG, AGER, CD247, TIMMDC1, MALT1,
IGF2, CD6, PHRF1, DKKL1, MAPK1, ZNF767P, SKAP2, ICOS, RNASEL, HLA-DPB1, PXK, PLEK, PVT1, ARHGAP31, CD40, MERTK, MPV17L2, CD226, CLECL1, SPATA2, C6orf15, ADAD1, CIMAP1B, BATF, UBASH3A,
IL7R, SLC15A2, CTNNA3, LOC100506047, ZFP90, MLANA, SLC44A4, IL17REL, MACIR, FAM107A, HLA-F, RPS6KB1, KCNMA1, ZBTB46, MANBA, SOX5, PRRC2A, HSPA1L, WHR1, MGAT5, EPS15L1, SKIC2, HCG22, HACE1, PRKRA,
SPEF2, LOC100294145, NELFE, SAE1, AK5, SUMF1, MSH5, SNHG28, MPHOSPH9, TMEM39A, MYNN, CLSTN2, SYK, ZNF433, PVR, ARHGEF10, GRB10, VAV2, KIF21B, GPC5, TRIM31, KANK1, MUCL3, CSMD1, NDFIP1,
LEKR1, LINC01551, PDZRN4, ASAP1, DNAJB11, RAPGEF5, RELN, RPL5, FCRL3, RREB1, NRXN1, MOG, EGFL6, ALPK2, C1GALT1, NLRP11, TRIM2, CHST12, PLCL2, CARMIL1, SLC24A3, TIAM1, TOGARAM2, PCSK5, TLL1,
AXDND1, MET, YWHAG, OPCML, TG, KPNB1, NCKAP5, IL12A, LOC100506023, GPR75-ASB3, VTI1A, POPDC3, SAMD12, POU2F3, FHIT, DDX39B, IMMP2L, HSDL1, ETV6, CDH18, PCDH7, DYSF, DIPK1A, ELMO1, ERBB4,
PHACTR2, HS6ST3, TRIM10, HDAC9, SDCBP2, NXN, TBC1D4, CLDN14, RNF213, PARD3B, TNKS, SMAD3, EFNA5, APBB1IP, MCTP2, CNDP2, GRM7, DGKQ, DPPA2, PKIA, HEMK1, RBMS3, MAML3, CCHCR1, CYFIP1,
NKAIN2, GATC, ALDH1A2, EVA1A, HSD17B2, CD300A, ZNF423, NSD1, CASK, COL27A1, SLIT3, NPHS2, DENND1A, ERG, TGFBR3, LRRC4C, PSORS1C2, ANKRD26P3, GRIK1, NRG1, GALNT17, CTNND2, STX8, E2F5, MAGEB10,
TNP2, RBFOX1, TRAPPC9, ST6GALNAC3, LOC388210, CACNA2D1, CPVL, MUC22, PTCHD1-AS, CPE, KSR2, ARHGEF12, CADM2, MUC21, SYN3, ZBTB20, CRACD, CPNE4, AACS, RIN2, BABAM2, ARHGEF3, TRIM26, ASB3, APOM,
DNAAF4, A2ML1, PLXNA2, CNTN6, ROBO2, OSBP2, IL6, NCF4, EPHA6, SFSWAP, LOC158435, RPS6KA1, ARHGAP17, PPP3CA, ZFP69, IL7, RAB3B, HNRNPLL, RRP1B, ALK, ARMC9, GFI1, KDM4C, AGBL1, TSPAN16,
IRAK2, GRIK4, GIMAP1-GIMAP5, DSCAML1, NOL10, TENM4, CENPM, AGPAT1, CHODL, RSPO2, NPAS3, C1QB, SUSD3, DOCK2, SORBS2, CADPS2, FBXO32, USP8, HPGDS, DNM3, LRRK1, UNC5B, PTGER3, CTNNA2, ICAM3,
PDZD2, CDH11, TTYH2, IL12RB2, HAPLN1, COL25A1, PAK5, TAFA1, MXD1, HDGFL3, DIAPH1, CYB5B, LOC440600, KLRB1, DSCAM, STK39

Link: http://jjwanglab.org/gwasdb/gwasdb2/gwasdb2/go_trait/HP:0000795
